A-77636 hydrochloride
Homo sapiens, DSigDB

Evidence: ChEMBL activity

Targets (3):
- EHMT2 (euchromatic histone lysine methyltransferase 2): Potency 15848.9 nM
- KDM4E (lysine demethylase 4E): Potency 22387.2 nM
- MPHOSPH8 (M-phase phosphoprotein 8): Potency 19952.6 nM
